Signature: StemCell_Fukuzawa09_33genes
Species: Homo sapiens
Database: GeneSigDB
Description: Supplementary Table S2B. Representative Genes Highly Expressed in Group B compared to A When an expressed gene was detected by multiple probe sets  the two probe sets showing the highest fold change are listed. Affymetrix and QPCR expression values are unbracketed and bracketed respectively in column 4. The following ABI assays were used: WT1  Hs.00240913; FGF2R  H00240796; NOTCH2  Hs.0022574 QPCR for WT1 was examined in a previous study comparing the expression levels between WT1-mutant and IGF2 LOI tumours (Fukuzawa et al.  Journal of Pathology  2008).
Tissue: Stem Cell
Study organism: Human
Platform: affy_U133Plus2
Source paper: PMID 19137020, SuppTable2b1

Genes (21):
- ADAMTS3 (ADAM metallopeptidase with thrombospondin type 1 motif 3)
- BCAM (basal cell adhesion molecule (Lutheran blood group))
- BMPER (BMP binding endothelial regulator)
- CXXC4 (CXXC finger protein 4)
- DSC2 (desmocollin 2)
- DSG2 (desmoglein 2)
- FGFR2 (fibroblast growth factor receptor 2)
- GABBR2 (gamma-aminobutyric acid type B receptor subunit 2)
- HOXB2 (homeobox B2)
- HOXD1 (homeobox D1)
- ID4 (inhibitor of DNA binding 4)
- ITGA8 (integrin subunit alpha 8)
- ITPR1 (inositol 1,4,5-trisphosphate receptor type 1)
- NLK (nemo like kinase)
- NOTCH2 (notch receptor 2)
- PAX8 (paired box 8)
- POU2AF1 (POU class 2 homeobox associating factor 1)
- S100A13 (S100 calcium binding protein A13)
- SMAD7 (SMAD family member 7)
- STAT4 (signal transducer and activator of transcription 4)
- WT1 (WT1 transcription factor)
